Curated Gene Ontology annotations of one organism
Evidence codes: ISS sequence or structural similarity

6-oxohexanoate dehydrogenase (NADP+) activity (molecular function, GO:0018483)
- chnE (6-oxohexanoate dehydrogenase): enables, ISS

cyclohexanone monooxygenase activity (molecular function, GO:0018667)
- chnB (Cyclohexanone monooxygenase): enables, ISS

Organism: Acinetobacter sp. SE19
